microRNA set: AC073254.1
Species: Homo sapiens
Database: miEAA, NPInter mature

microRNAs (1):
- hsa-miR-214-5p
